Organism: Drosophila melanogaster
Source: FlyBase phenotype annotations (phenotypic class, or the anatomical structure affected)

Genes whose perturbation gives this phenotype (2):
- Ppt1 (Palmitoyl-protein thioesterase 1): Ppt1<A179T> (ectopic, embryonic stage 17) PMID:21203506; Ppt1<S77F> (ectopic, embryonic stage 17) PMID:21203506; Ppt1<JF01972> (ectopic, embryonic stage 17) PMID:21203506; 1 more
- sim (single-minded): sim<1>

Further genes annotated to more specific terms (21):
arm, CadN, comm, dock, eve, fand, Fas2, GlcAT-P, Hem, jing, lola, mam, N, nrm, oc, rho, robo1, S, sli, tgo, Wnt5

Phenotype: larval midline neuron
Larval unpaired primary neuron with its cell body found along the midline of the nervous system (Fontana and Crews, 2012). There are around 18 of these per segment in the late embryo, which are derived from midline precursors (MP1-6) or the median neuroblast (MNB) (Fontana and Crews, 2012). Two sets of neurons can be distinguished; ventral neurons (including MP3 and VUM neurons) and medial neurons (including MP1 and MNB descendants) (Kearney et al., 2004).
Identifier: FBbt:00016016
Parent terms: is a ventral ectoderm derivative; is a primary neuron; is a unpaired neuron; is a larval CNS neuron
Child terms with annotated genes: larval ventral midline neuron (15); larval medial midline neuron (14)
